# Zfp667 (zinc finger protein 667)

Organism: Mus musculus
Source: DoRothEA, low-confidence levels D and E
Confidence scale: A (highest, curated) to E (lowest, predicted from motifs or co-expression)

Confidence E, positive mode of regulation (485):
Maea Myo18a Podnl1 Tnk2 Rabl2 Pikfyve Klhl21 Or2ag20 Ncaph2 Eola1 Galns Skida1 Prss16 Tiam2 Taok1 Ezh2 Zfp558 Ddx51 Stmp1 Krtap10-4 Lmna Agxt Rita1 Cpvl Zfp354b
Fbxo31 Cenpm Or51b6 Cep164 Wdr20rt Amz2 Map2k1 Rprd1b Pogz Ptprs Tgm3 Trip6 Pira2 Col20a1 Psors1c2 Ppm1l Lims1 Iah1 Or2ag1b Card14 Gpc4 Zfp248 Usp40 Scamp5 Acap2
Cldn15 Tmem37 Tmc6 Ccdc88c Glcci1 Calcoco2 Rnaset2a Efnb1 Elp5 Dlg1 Sytl2 Ndufb4 Eps8l1 Tub Nfkbil1 Dclk2 Lilra5 Gprasp2 Rbmy Zfp78 Pyroxd2 Armcx2 Slc4a1 Sgsm3 Zscan18
Tm4sf19 Slc7a9 Dynlt5 Farp1 Zfp382 Piezo1 Papola Lrp2bp Rfc1 Tmem200a Rwdd3 Slc19a1 Ift140 Arid1a Trarg1 Xiap Hint2 1700030K09Rik Rnf121 Cep104 Tex22 Plod2 Ninl Chmp6 Rnf225
Gmppa Grb7 Med23 Nipsnap2 Casd1 Zfp2 Smyd1 Notch1 Cfap91 Rad1 Or2ag17 Trim41 Cmya5 Ppp1r9a Gal Zfp462 Gtpbp6 Fndc7 Gpr137b AI467606 Tenm4 Mrps28 Cdc42bpb Reep1 Asb7
Uggt2 Smarcb1 Taf3 Dnlz Arhgap12 Pirt Arhgef11 Cdk5 Csnk1g2 Abca7 Pik3cd Pwwp2b Dab2ip Rgl2 Pdcd6 Tas2r144 Intu Apba2 Fbxl15 Npas3 Efs Zfp84 Crispld1 Shox2 Grm4
Itih5 Trmt10b Kif20b Tdrp Dnajc9 Rnaset2b Btnl9 Dzip3 Gramd1b Phactr3 Paox Shisa9 Ces3b Rgs12 Krtap12-1 Ldoc1 Klhl29 Ebna1bp2 Pnpla7 Kat7 Cckbr A1bg Ccdc12 Trpv4 Acad9
Fbxl2 Parp6 Krt15 Tbc1d2 Cep70 Alx1 Kdm4b Arhgap22 Arhgap23 Vcf2 Cyp46a1 Cnr1 Tbc1d22a Lhx1 Btn2a2 Spmap2 Or51b6b Zfp553 Wdfy2 Ipo13 Sez6 Pde8a Syne2 Ptk7 Rel
Stab1 Oxr1 Niban1 Inf2 2610528J11Rik Slc20a2 Mzf1 Dnase1l1 Fabp3 Trim34b Hecw2 Pcgf3 Ndufs1 Pstpip1 Krtap16-1 Vegfc Clic3 Pop5 Gpr50 Tedc1 Ap3b2 Zfp831 Or2ag2 2810459M11Rik Ano9
Hmox1 Rap1gds1 Ddx54 Srgap2 Anks3 Or2ag15 Slc26a8 Chrna6 Dpagt1 Sit1 Atp6v1b1 Tbkbp1 Itgax Zfy2 Mme Or2ag19 Chn2 Avil Gpr107 Vars2 Calm1 Ncln Hlcs Prtn3 Ankrd40
Wdr27 Plppr2 Lmf2 Lilra6 Caprin2 Zfy1 Gria2 Slc25a10 Or2ag13 Zfp454 Pik3r5 Lins1 Sh3bp2 Adrb2 Actb Mtmr11 Rrm2b Marchf9 Cacna1c Kndc1 Gramd1c Krt80 Haus7 Slc4a2 Slc25a47
Hpn Als2cl Gigyf2 Trim61 Foxs1 Spef2 Pcyox1 Sp5 Wbp2nl Mmp19 Dipk1c Yjefn3 Kbtbd12 Zfp28 Or2ag1 Dlec1 Egfl7 Syce1l Nek6 Brix1 Or2ag16 Pik3r6 Cabin1 Srsf1 Oca2
Sbno2 Whr1 Dmrt3 Zfyve21 Homer3 Parm1 Dlgap4 Prx Zfp697 Cpeb1 Cfap74 Cfap251 Gas6 Nt5c1b Agap3 Adgrg3 Anapc2 Npr2 Nckipsd Bpgm Abi2 Sytl5 Tcof1 Tom1 Stard8
Cracr2b Cacna1s Cds2 Hpx Dgkq Ctnna2 Mroh2a Zfp74 Or2ag18 Krtap5-2 Apoc3 Fam227a Gprc5c Col6a1 Sft2d3 Ccdc30 Tmem26 Dzank1 Wdr6 Klf13 Ccdc106 Adgrg1 Map6d1 Parp1 Ltf
Aadat Kifc3 Clcn7 Fam110b Pirb Me3 Vcp 4933427D14Rik Zfp185 Lrrc24 Coro1a Phka2 Elp2 Eno1 Sec16a Klkb1 Pepd Ctdnep1 Fdx2 Ears2 Trp53bp1 Arl10 Ttc12 Atg4b Morn4
Rph3a Fbxo17 Sstr3 Slc25a14 Adcyap1r1 Kazn Npc1l1 Nav2 Ncf1 Sec11c Tsc22d3 Tctn1 Manf Las1l Or2ag12 Kcne3 Ptpre Ssh3 Pcna Ajm1 Eid2b Krtap10-10 Rfx5 Pip5k1b L3mbtl1
Zc3h7a Ap3d1 Il1f10 Peg3 Tfr2 Abcc6 B3gnt5 Zfp518a Tia1 Hlf Enpp3 Dlg5 Ivd Fcgr4 Lonrf2 Zcwpw1 Sohlh1 Atp10d Mknk2 Ddias Trappc2l Or2ag2b Trim34a Slc25a27 Rbpj
Mon1b Ccdc14 Pi4k2b Plekhn1 Gas7 Casp8ap2 Ldlrad4 Myo15a Tbx21 Rapgefl1 Ldlr Stx16 Zan Grik5 Fat3 Wdr20 En2 Mif Bsg Kcnj16 Ooep Ttyh1 Rpn2 Sh2d6 Etnk2
Letm1 Pacs2 Ces3a Taar2 Ddx49 Ripor1 Tnp1 Frmd5 Tmem120a Csrnp1 Sptbn4 Pld6 Map7d2 Prcp Lhpp Zc3hav1 Ptpa Gcn1 Slc22a4 Usp9x Pde2a Mlf2 Neil1 Dzip1 Bfsp1
Ces4a Upf3b Fam117a Lrrc37a Aanat Eno1b Dst Inpp5j S100a2 Snrnp70
